Organism: Mus musculus
Source: miEAA, GO Annotations indirect mature

microRNAs (26):
mmu-miR-335-3p, mmu-miR-669j, mmu-miR-466k, mmu-miR-467f, mmu-miR-297c-5p, mmu-miR-15a-5p, mmu-miR-129-5p, mmu-miR-5101, mmu-miR-297a-5p, mmu-miR-223-3p, mmu-miR-466d-5p, mmu-miR-466l-5p, mmu-miR-758-3p, mmu-miR-448-3p, mmu-miR-669k-3p, mmu-miR-26a-5p, mmu-miR-669h-3p, mmu-miR-149-5p, mmu-miR-340-5p, mmu-miR-466f-3p, mmu-miR-297b-5p, mmu-miR-669i, mmu-miR-669f-3p, mmu-miR-24-3p, mmu-let-7b-5p,
mmu-miR-466i-5p

microRNA set: positive regulation of synaptic vesicle recycling (GO:1903423)
